# HOXA6

Organism: Homo sapiens
Source: miEAA, miRTarBase mature

microRNAs (2):
- hsa-let-7a-5p
- hsa-miR-296-3p
